Organism: Canis lupus familiaris
Source: Gene Ontology annotations
Aspect: biological process
Evidence codes: IEA electronic annotation

Genes annotated directly: involved in, IEA (5):
A0A8I3MH62, A0A8I3MH80, SLC29A1, SLC29A2, SLC29A3

GO term: cytidine transport
The directed movement of cytidine, cytosine riboside, into, out of or within a cell, or between cells, by means of some agent such as a transporter or pore.
Identifier: GO:0015861
Parent terms: is a pyrimidine nucleoside transport
